# translation factor activity, RNA binding (GO:0008135)

Organism: Homo sapiens
Source: miEAA, GO Annotations indirect mature

microRNAs (618):
hsa-let-7a-5p, hsa-let-7b-5p, hsa-let-7c-5p, hsa-let-7d-5p, hsa-let-7e-5p, hsa-let-7f-5p, hsa-let-7g-5p, hsa-let-7i-5p, hsa-miR-1-3p, hsa-miR-101-3p, hsa-miR-103a-3p, hsa-miR-106a-5p, hsa-miR-106b-5p, hsa-miR-107, hsa-miR-10a-5p, hsa-miR-10b-3p, hsa-miR-10b-5p, hsa-miR-1178-3p, hsa-miR-1178-5p, hsa-miR-1180-3p, hsa-miR-1184, hsa-miR-1193, hsa-miR-1205, hsa-miR-1206, hsa-miR-122-5p,
hsa-miR-1224-5p, hsa-miR-1226-3p, hsa-miR-1229-3p, hsa-miR-122b-5p, hsa-miR-1237-3p, hsa-miR-1237-5p, hsa-miR-1238-3p, hsa-miR-124-3p, hsa-miR-1243, hsa-miR-1245b-5p, hsa-miR-1248, hsa-miR-1250-3p, hsa-miR-1252-3p, hsa-miR-1252-5p, hsa-miR-1253, hsa-miR-1255b-2-3p, hsa-miR-1260b, hsa-miR-1267, hsa-miR-1273h-3p, hsa-miR-1273h-5p, hsa-miR-1277-5p, hsa-miR-1279, hsa-miR-128-3p, hsa-miR-1284, hsa-miR-129-5p,
hsa-miR-1293, hsa-miR-1294, hsa-miR-1301-3p, hsa-miR-1303, hsa-miR-1304-3p, hsa-miR-1307-3p, hsa-miR-132-3p, hsa-miR-1323, hsa-miR-134-3p, hsa-miR-136-5p, hsa-miR-137-3p, hsa-miR-142-3p, hsa-miR-143-5p, hsa-miR-144-3p, hsa-miR-145-5p, hsa-miR-146b-3p, hsa-miR-148b-5p, hsa-miR-149-3p, hsa-miR-149-5p, hsa-miR-151a-5p, hsa-miR-152-5p, hsa-miR-155-5p, hsa-miR-15a-5p, hsa-miR-15b-5p, hsa-miR-16-1-3p,
hsa-miR-16-5p, hsa-miR-17-3p, hsa-miR-17-5p, hsa-miR-181a-5p, hsa-miR-181b-5p, hsa-miR-181c-5p, hsa-miR-181d-5p, hsa-miR-1827, hsa-miR-183-5p, hsa-miR-185-5p, hsa-miR-186-5p, hsa-miR-187-5p, hsa-miR-18a-3p, hsa-miR-190a-3p, hsa-miR-1910-3p, hsa-miR-1914-3p, hsa-miR-1915-3p, hsa-miR-192-5p, hsa-miR-193b-3p, hsa-miR-194-5p, hsa-miR-195-5p, hsa-miR-196a-3p, hsa-miR-196a-5p, hsa-miR-197-3p, hsa-miR-19a-3p,
hsa-miR-19b-3p, hsa-miR-203a-3p, hsa-miR-205-5p, hsa-miR-2054, hsa-miR-206, hsa-miR-208a-3p, hsa-miR-208b-3p, hsa-miR-20a-5p, hsa-miR-20b-5p, hsa-miR-21-5p, hsa-miR-210-3p, hsa-miR-2110, hsa-miR-212-3p, hsa-miR-214-3p, hsa-miR-215-5p, hsa-miR-216a-3p, hsa-miR-216b-3p, hsa-miR-218-5p, hsa-miR-221-3p, hsa-miR-222-3p, hsa-miR-23b-3p, hsa-miR-24-3p, hsa-miR-2467-3p, hsa-miR-25-3p, hsa-miR-26a-5p,
hsa-miR-26b-5p, hsa-miR-27a-3p, hsa-miR-27b-3p, hsa-miR-28-3p, hsa-miR-29a-3p, hsa-miR-29c-5p, hsa-miR-302f, hsa-miR-3065-5p, hsa-miR-30a-3p, hsa-miR-30a-5p, hsa-miR-30b-3p, hsa-miR-30b-5p, hsa-miR-30c-5p, hsa-miR-30d-3p, hsa-miR-30d-5p, hsa-miR-30e-3p, hsa-miR-30e-5p, hsa-miR-3120-3p, hsa-miR-3123, hsa-miR-3125, hsa-miR-3126-5p, hsa-miR-3129-3p, hsa-miR-3135b, hsa-miR-3142, hsa-miR-3145-3p,
hsa-miR-3148, hsa-miR-3150b-3p, hsa-miR-3152-3p, hsa-miR-3154, hsa-miR-3155a, hsa-miR-3155b, hsa-miR-3158-5p, hsa-miR-3160-3p, hsa-miR-3161, hsa-miR-3163, hsa-miR-3173-5p, hsa-miR-3184-5p, hsa-miR-3189-5p, hsa-miR-3190-3p, hsa-miR-3192-5p, hsa-miR-32-5p, hsa-miR-3200-3p, hsa-miR-3202, hsa-miR-320a-3p, hsa-miR-323b-5p, hsa-miR-328-3p, hsa-miR-328-5p, hsa-miR-331-3p, hsa-miR-335-5p, hsa-miR-33a-3p,
hsa-miR-342-3p, hsa-miR-345-5p, hsa-miR-34a-3p, hsa-miR-34a-5p, hsa-miR-34c-5p, hsa-miR-3606-3p, hsa-miR-3609, hsa-miR-361-5p, hsa-miR-3611, hsa-miR-3612, hsa-miR-3613-3p, hsa-miR-3613-5p, hsa-miR-3616-5p, hsa-miR-3617-3p, hsa-miR-3619-5p, hsa-miR-363-3p, hsa-miR-3652, hsa-miR-3654, hsa-miR-3658, hsa-miR-3660, hsa-miR-3664-5p, hsa-miR-367-3p, hsa-miR-367-5p, hsa-miR-3674, hsa-miR-3678-3p,
hsa-miR-3681-3p, hsa-miR-3686, hsa-miR-3688-5p, hsa-miR-3689a-3p, hsa-miR-3689a-5p, hsa-miR-3689b-3p, hsa-miR-3689b-5p, hsa-miR-3689c, hsa-miR-3689d, hsa-miR-3689e, hsa-miR-3689f, hsa-miR-369-3p, hsa-miR-3691-3p, hsa-miR-3691-5p, hsa-miR-3692-3p, hsa-miR-370-5p, hsa-miR-3714, hsa-miR-371b-5p, hsa-miR-373-5p, hsa-miR-374a-3p, hsa-miR-374a-5p, hsa-miR-374b-3p, hsa-miR-374b-5p, hsa-miR-375-3p, hsa-miR-376a-2-5p,
hsa-miR-376b-5p, hsa-miR-376c-5p, hsa-miR-377-3p, hsa-miR-377-5p, hsa-miR-378a-3p, hsa-miR-378a-5p, hsa-miR-382-3p, hsa-miR-382-5p, hsa-miR-383-3p, hsa-miR-3908, hsa-miR-3916, hsa-miR-3919, hsa-miR-3925-5p, hsa-miR-3927-3p, hsa-miR-3929, hsa-miR-3934-3p, hsa-miR-3941, hsa-miR-3942-5p, hsa-miR-3974, hsa-miR-3978, hsa-miR-409-3p, hsa-miR-410-3p, hsa-miR-410-5p, hsa-miR-411-5p, hsa-miR-412-3p,
hsa-miR-421, hsa-miR-423-3p, hsa-miR-423-5p, hsa-miR-424-3p, hsa-miR-424-5p, hsa-miR-425-3p, hsa-miR-4252, hsa-miR-4257, hsa-miR-4271, hsa-miR-4275, hsa-miR-4276, hsa-miR-4282, hsa-miR-4284, hsa-miR-4289, hsa-miR-4291, hsa-miR-4293, hsa-miR-4305, hsa-miR-4306, hsa-miR-4312, hsa-miR-4316, hsa-miR-4328, hsa-miR-4330, hsa-miR-4422, hsa-miR-4426, hsa-miR-4428,
hsa-miR-4430, hsa-miR-4438, hsa-miR-4445-3p, hsa-miR-4446-5p, hsa-miR-4451, hsa-miR-4458, hsa-miR-4467, hsa-miR-4470, hsa-miR-4474-3p, hsa-miR-4476, hsa-miR-4477b, hsa-miR-4478, hsa-miR-4488, hsa-miR-4495, hsa-miR-4496, hsa-miR-449a, hsa-miR-449b-5p, hsa-miR-4500, hsa-miR-4517, hsa-miR-452-3p, hsa-miR-4524a-3p, hsa-miR-4526, hsa-miR-4533, hsa-miR-4536-5p, hsa-miR-455-3p,
hsa-miR-4633-5p, hsa-miR-4635, hsa-miR-4638-5p, hsa-miR-4639-3p, hsa-miR-4643, hsa-miR-4644, hsa-miR-4647, hsa-miR-4649-3p, hsa-miR-4650-3p, hsa-miR-4652-3p, hsa-miR-4653-3p, hsa-miR-4659a-3p, hsa-miR-4659b-3p, hsa-miR-466, hsa-miR-4662b, hsa-miR-4663, hsa-miR-4666a-5p, hsa-miR-4666b, hsa-miR-4668-3p, hsa-miR-4670-3p, hsa-miR-4672, hsa-miR-4689, hsa-miR-4695-5p, hsa-miR-4697-5p, hsa-miR-4698,
hsa-miR-4699-5p, hsa-miR-4703-5p, hsa-miR-4704-5p, hsa-miR-4709-3p, hsa-miR-4716-3p, hsa-miR-4716-5p, hsa-miR-4719, hsa-miR-4722-5p, hsa-miR-4723-5p, hsa-miR-4724-3p, hsa-miR-4725-3p, hsa-miR-4726-3p, hsa-miR-4728-5p, hsa-miR-4731-3p, hsa-miR-4742-5p, hsa-miR-4743-3p, hsa-miR-4751, hsa-miR-4752, hsa-miR-4758-3p, hsa-miR-4761-5p, hsa-miR-4766-3p, hsa-miR-4766-5p, hsa-miR-4768-5p, hsa-miR-4777-3p, hsa-miR-4777-5p,
hsa-miR-4778-5p, hsa-miR-4784, hsa-miR-4789-3p, hsa-miR-4789-5p, hsa-miR-4793-3p, hsa-miR-4795-5p, hsa-miR-4796-3p, hsa-miR-4797-5p, hsa-miR-4801, hsa-miR-4802-5p, hsa-miR-484, hsa-miR-485-5p, hsa-miR-486-3p, hsa-miR-487a-3p, hsa-miR-487b-3p, hsa-miR-488-3p, hsa-miR-490-3p, hsa-miR-491-3p, hsa-miR-493-3p, hsa-miR-494-5p, hsa-miR-495-3p, hsa-miR-497-3p, hsa-miR-497-5p, hsa-miR-5002-5p, hsa-miR-5004-5p,
hsa-miR-5007-3p, hsa-miR-5007-5p, hsa-miR-5008-5p, hsa-miR-5011-3p, hsa-miR-5011-5p, hsa-miR-503-5p, hsa-miR-504-3p, hsa-miR-5047, hsa-miR-505-3p, hsa-miR-508-5p, hsa-miR-5092, hsa-miR-5093, hsa-miR-510-3p, hsa-miR-511-3p, hsa-miR-513a-3p, hsa-miR-513c-3p, hsa-miR-518d-5p, hsa-miR-518e-5p, hsa-miR-518f-5p, hsa-miR-5190, hsa-miR-5194, hsa-miR-519a-5p, hsa-miR-519b-5p, hsa-miR-519c-5p, hsa-miR-519d-3p,
hsa-miR-520c-3p, hsa-miR-520c-5p, hsa-miR-520g-5p, hsa-miR-522-5p, hsa-miR-523-5p, hsa-miR-526a-5p, hsa-miR-526b-3p, hsa-miR-542-3p, hsa-miR-543, hsa-miR-544a, hsa-miR-545-3p, hsa-miR-548ac, hsa-miR-548ae-3p, hsa-miR-548ah-3p, hsa-miR-548ah-5p, hsa-miR-548aj-3p, hsa-miR-548al, hsa-miR-548am-3p, hsa-miR-548an, hsa-miR-548aq-3p, hsa-miR-548as-3p, hsa-miR-548au-3p, hsa-miR-548bb-3p, hsa-miR-548c-3p, hsa-miR-548d-3p,
hsa-miR-548e-5p, hsa-miR-548h-3p, hsa-miR-548j-3p, hsa-miR-548m, hsa-miR-548o-3p, hsa-miR-548v, hsa-miR-548x-3p, hsa-miR-548z, hsa-miR-550a-5p, hsa-miR-550b-3p, hsa-miR-552-3p, hsa-miR-554, hsa-miR-5579-3p, hsa-miR-5580-3p, hsa-miR-5583-3p, hsa-miR-5583-5p, hsa-miR-5589-3p, hsa-miR-561-3p, hsa-miR-562, hsa-miR-568, hsa-miR-5680, hsa-miR-5688, hsa-miR-5692b, hsa-miR-5692c, hsa-miR-5693,
hsa-miR-5696, hsa-miR-5698, hsa-miR-5699-5p, hsa-miR-570-3p, hsa-miR-5700, hsa-miR-573, hsa-miR-579-3p, hsa-miR-580-5p, hsa-miR-582-5p, hsa-miR-585-5p, hsa-miR-590-5p, hsa-miR-599, hsa-miR-603, hsa-miR-607, hsa-miR-6076, hsa-miR-6086, hsa-miR-6089, hsa-miR-6124, hsa-miR-613, hsa-miR-6134, hsa-miR-615-3p, hsa-miR-616-5p, hsa-miR-617, hsa-miR-625-5p, hsa-miR-627-3p,
hsa-miR-628-5p, hsa-miR-6499-3p, hsa-miR-650, hsa-miR-6500-3p, hsa-miR-6504-3p, hsa-miR-6505-3p, hsa-miR-6507-5p, hsa-miR-6508-5p, hsa-miR-651-3p, hsa-miR-6511a-5p, hsa-miR-6512-3p, hsa-miR-6516-3p, hsa-miR-6516-5p, hsa-miR-653-5p, hsa-miR-660-5p, hsa-miR-663a, hsa-miR-663b, hsa-miR-664b-3p, hsa-miR-665, hsa-miR-670-3p, hsa-miR-6715b-3p, hsa-miR-6720-5p, hsa-miR-6722-5p, hsa-miR-6734-5p, hsa-miR-6738-5p,
hsa-miR-6741-3p, hsa-miR-6746-5p, hsa-miR-6757-3p, hsa-miR-6757-5p, hsa-miR-6764-5p, hsa-miR-6765-3p, hsa-miR-6768-5p, hsa-miR-6770-3p, hsa-miR-6771-5p, hsa-miR-6779-5p, hsa-miR-6780a-5p, hsa-miR-6780b-5p, hsa-miR-6785-5p, hsa-miR-6787-3p, hsa-miR-6794-3p, hsa-miR-6794-5p, hsa-miR-6795-5p, hsa-miR-6797-3p, hsa-miR-6798-5p, hsa-miR-6799-3p, hsa-miR-6799-5p, hsa-miR-6805-5p, hsa-miR-6807-5p, hsa-miR-6808-5p, hsa-miR-6809-3p,
hsa-miR-6809-5p, hsa-miR-6812-3p, hsa-miR-6813-3p, hsa-miR-6815-5p, hsa-miR-6817-3p, hsa-miR-6825-5p, hsa-miR-6828-5p, hsa-miR-6831-5p, hsa-miR-6833-3p, hsa-miR-6838-5p, hsa-miR-6840-3p, hsa-miR-6850-3p, hsa-miR-6851-5p, hsa-miR-6853-3p, hsa-miR-6858-5p, hsa-miR-6859-5p, hsa-miR-6865-5p, hsa-miR-6866-5p, hsa-miR-6867-5p, hsa-miR-6868-3p, hsa-miR-6870-5p, hsa-miR-6873-3p, hsa-miR-6873-5p, hsa-miR-6874-3p, hsa-miR-6875-3p,
hsa-miR-6875-5p, hsa-miR-6876-5p, hsa-miR-6880-5p, hsa-miR-6883-5p, hsa-miR-6884-5p, hsa-miR-6885-3p, hsa-miR-6885-5p, hsa-miR-6887-5p, hsa-miR-6892-5p, hsa-miR-6893-5p, hsa-miR-7-1-3p, hsa-miR-7-2-3p, hsa-miR-7-5p, hsa-miR-7106-5p, hsa-miR-7108-5p, hsa-miR-7109-5p, hsa-miR-7110-3p, hsa-miR-7111-5p, hsa-miR-7114-5p, hsa-miR-7151-3p, hsa-miR-7156-3p, hsa-miR-7159-5p, hsa-miR-7160-5p, hsa-miR-744-5p, hsa-miR-758-3p,
hsa-miR-761, hsa-miR-765, hsa-miR-766-3p, hsa-miR-769-3p, hsa-miR-7703, hsa-miR-7845-5p, hsa-miR-7847-3p, hsa-miR-7849-3p, hsa-miR-7850-5p, hsa-miR-7851-3p, hsa-miR-7856-5p, hsa-miR-7976, hsa-miR-7977, hsa-miR-8056, hsa-miR-8060, hsa-miR-8062, hsa-miR-8063, hsa-miR-8065, hsa-miR-8067, hsa-miR-8068, hsa-miR-8077, hsa-miR-8080, hsa-miR-8485, hsa-miR-873-5p, hsa-miR-874-3p,
hsa-miR-877-3p, hsa-miR-877-5p, hsa-miR-885-5p, hsa-miR-888-5p, hsa-miR-891a-3p, hsa-miR-9-5p, hsa-miR-922, hsa-miR-92a-3p, hsa-miR-92b-3p, hsa-miR-93-3p, hsa-miR-93-5p, hsa-miR-935, hsa-miR-940, hsa-miR-941, hsa-miR-944, hsa-miR-95-5p, hsa-miR-96-5p, hsa-miR-98-5p
